Organism: Drosophila melanogaster
Source: Alliance of Genome Resources curated wild-type expression

Genes expressed here (1):
- bon (bonus): (third instar larval stage, in situ reporter)

Further genes annotated to more specific terms (3):
- htl (heartless)
- mtSSB (mitochondrial single stranded DNA-binding protein)
- nau (nautilus)

Structure: muscle cell of A1-7 ventral acute muscle 1
Any muscle cell (FBbt:00005074) that is part of some A1-7 ventral acute muscle 1 (FBbt:00058425).
Identifier: FBbt:00000595
Synonyms: A1-7 VA1 cell; A1-7 vs2 cell; muscle cell of A1-7 ventral superficial 2
Parent terms: is a A1-7 ventral acute muscle cell; is a muscle cell of ventral acute muscle 1; part of A1-7 ventral acute muscle 1
Child terms with annotated genes: muscle cell of abdominal 1 ventral acute muscle 1 (2); muscle cell of abdominal 2 ventral acute muscle 1 (1); muscle cell of abdominal 7 ventral acute muscle 1 (2)
